Organism: Homo sapiens
Source: Alliance of Genome Resources disease annotations
Evidence codes: IAGP association of genotype and phenotype

Associated genes (1):
- FAT2 (FAT atypical cadherin 2): implicated, IAGP

Disease: spinocerebellar ataxia 45
An autosomal dominant cerebellar ataxia that has material basis in heterozygous mutation in the FAT2 gene on chromosome 5q33.
Identifier: DOID:0080287
Synonyms: FAT2-RELATED CONDITION; SCA45; spinocerebellar ataxia type 45
Parent terms: is a autosomal dominant cerebellar ataxia
